Organism: Danio rerio
Source: Gene Ontology annotations
Aspect: biological process
Evidence codes: IBA biological aspect of ancestor; ISS sequence or structural similarity

Genes annotated directly (2):
- hnmt (histamine N-methyltransferase): involved in, ISS
- asmt (acetylserotonin O-methyltransferase): involved in, IBA

Further genes annotated to more specific terms (40):
- larp7 (La ribonucleoprotein 7, transcriptional regulator)
- ndufaf7 (NADH:ubiquinone oxidoreductase complex assembly factor 7)
- tyw3 (tRNA-yW synthesizing protein 3 homolog (S. cerevisiae))
- fdxacb1 (ferredoxin-fold anticodon binding domain containing 1)
- rnmt (RNA (guanine-7-) methyltransferase)
- nsun6 (NOP2/Sun RNA methyltransferase 6)
- dimt1l (DIM1 dimethyladenosine transferase 1-like (S. cerevisiae))
- mettl2a (methyltransferase 2A, methylcytidine)
- tfb1m (transcription factor B1, mitochondrial)
- ftsj1 (FtsJ RNA 2'-O-methyltransferase 1)
- smyd2a (SET and MYND domain containing 2a)
- trmt5 (tRNA methyltransferase 5)
- henmt1 (HEN methyltransferase 1)
- nsun3 (NOP2/Sun RNA methyltransferase 3)
- setd7 (SET domain containing 7, histone lysine methyltransferase)
- trmt61b (tRNA methyltransferase 61B)
- wdr6 (WD repeat domain 6)
- trmt6 (tRNA methyltransferase 6 non-catalytic subunit)
- trmt44 (tRNA methyltransferase 44 homolog)
- mettl1 (methyltransferase 1, tRNA methylguanosine)
- ntmt1 (N-terminal Xaa-Pro-Lys N-methyltransferase 1)
- trmt10b (tRNA methyltransferase 10B)
- mettl14 (methyltransferase 14, N6-adenosine-methyltransferase non-catalytic subunit)
- dalrd3 (DALR anticodon binding domain containing 3)
- gtpbp3 (GTP binding protein 3, mitochondrial)
- tarbp1 (TAR (HIV-1) RNA binding protein 1)
- ftsj3 (FtsJ RNA 2'-O-methyltransferase 3)
- si:ch211-225b11.4 (si:ch211-225b11.4)
- setd6 (SET domain containing 6, protein lysine methyltransferase)
- mepcea (methylphosphate capping enzyme a)
- tgs1 (trimethylguanosine synthase 1)
- alkbh8 (alkB homolog 8, tRNA methyltransferase)
- mrm1 (mitochondrial rRNA methyltransferase 1 homolog (S. cerevisiae))
- nsun5 (NOP2/Sun RNA methyltransferase 5)
- tyw2 (tRNA wybutosine-synthesizing protein 2)
- mettl5 (methyltransferase 5, N6-adenosine)
- nop2 (NOP2 nucleolar protein homolog (yeast))
- smyd2b (SET and MYND domain containing 2b)
- wdr4 (WD repeat domain 4)
- trmt10a (tRNA methyltransferase 10A)

GO term: methylation
The process in which a methyl group is covalently attached to a molecule.
Identifier: GO:0032259
Parent terms: is a metabolic process
Child terms with annotated genes: macromolecule methylation (40)
